# negative regulation of cyclase activity

Organism: Homo sapiens
Source: Harmonizome dataset GO Biological Process Annotations
Set type: biological process
Association: gene-biological process associations from curated gene annotations
Measurement: association by literature curation

Any process that stops or reduces the activity of a cyclase. (Gene Ontology, GO_0031280)

Genes (25):
- ADRA2A (adrenoceptor alpha 2A)
- CCR2 (C-C motif chemokine receptor 2)
- DRD2 (dopamine receptor D2)
- DRD3 (dopamine receptor D3)
- DRD4 (dopamine receptor D4)
- EDNRB (endothelin receptor type B)
- GABBR1 (gamma-aminobutyric acid type B receptor subunit 1)
- GABBR2 (gamma-aminobutyric acid type B receptor subunit 2)
- GALR1 (galanin receptor 1)
- GALR2 (galanin receptor 2)
- GALR3 (galanin receptor 3)
- GNAI2 (G protein subunit alpha i2)
- GNAI3 (G protein subunit alpha i3)
- GPR87 (G protein-coupled receptor 87)
- GRM2 (glutamate metabotropic receptor 2)
- GRM3 (glutamate metabotropic receptor 3)
- HRH3 (histamine receptor H3)
- HRH4 (histamine receptor H4)
- LTB4R2 (leukotriene B4 receptor 2)
- NHERF4 (NHERF family PDZ scaffold protein 4)
- NPR3 (natriuretic peptide receptor 3)
- OPRM1 (opioid receptor mu 1)
- P2RY13 (purinergic receptor P2Y13)
- PALM (paralemmin)
- PRKCA (protein kinase C alpha)

Link: http://amigo.geneontology.org/amigo/term/GO:0031280
